Organism: Mus musculus
Source: Mouse Genome Informatics, Mammalian Phenotype annotations of single-gene genotypes

Genes whose perturbation gives this phenotype (6):
- B3glct (beta-3-glucosyltransferase): B3glct<tm1.2Nari>/B3glct<tm1.2Nari> PMID:31600785
- Chd7 (chromodomain helicase DNA binding protein 7): Chd7<Ome>/Chd7<+> PMID:22539951
- Fgfr2 (fibroblast growth factor receptor 2): Fgfr2<tm3.1Cxd>/Fgfr2<+> PMID:18242159
- Kptn (kaptin): Kptn<tm1a(EUCOMM)Wtsi>/Kptn<tm1a(EUCOMM)Wtsi> PMID:37437211
- Kras (Kras proto-oncogene, GTPase): Kras<tm4.1Bbd>/Kras<tm4.1Bbd> PMID:25359213
- Spry2 (sprouty RTK signaling antagonist 2): Spry2<tm1.1Mrt>/Spry2<tm1.1Mrt> PMID:34423857

Phenotype: increased cranium height
increase in the rostral-caudal distance between the cranial base and the upper domelike portion of the skull
Identifier: MP:0011861
Parent terms: is a abnormal cranium size
